# hypoparathyroidism

Organism: Xenopus tropicalis
Source: Alliance of Genome Resources disease annotations
Evidence codes: IEA electronic annotation

A parathyroid gland disease characterized by decreased function of parathyroid glands with underproduction of parathyroid hormone (PTH), leading to abnormally low ionized calcium levels in the blood.

Associated genes (4):
- tbx1 (T-box 1): implicated via orthology, IEA based on TBX1 (Hsa)
- tbce (tubulin folding cofactor E): implicated via orthology, IEA based on TBCE (Hsa)
- gata3 (GATA binding protein 3): implicated via orthology, IEA based on GATA3 (Hsa)
- gcm2 (glial cells missing homolog 2): implicated via orthology, IEA based on Gcm2 (Mmu), gcm (Dme)

Further genes annotated to more specific terms (39):
- casr (calcium-sensing receptor)
- trmt2b (tRNA methyltransferase 2 homolog B)
- chrd (chordin, gene 1)
- kat6a (K(lysine) acetyltransferase 6A)
- vegfb (vascular endothelial growth factor B)
- snap29 (synaptosome associated protein 29kDa)
- mrpl15 (mitochondrial ribosomal protein L15)
- dock1 (dedicator of cytokinesis 1)
- znf366 (zinc finger protein 366)
- prickle1 (prickle planar cell polarity protein 1)
- dgcr8 (DGCR8 microprocessor complex subunit)
- ndst1 (N-deacetylase/N-sulfotransferase (heparan glucosaminyl) 1)
- med15 (mediator complex subunit 15)
- pi4ka (phosphatidylinositol 4-kinase, catalytic, alpha)
- arvcf (ARVCF, delta catenin family member)
- ufd1 (ubiquitin recognition factor in ER associated degradation 1)
- tango2 (transport and golgi organization 2 homolog)
- prodh (proline dehydrogenase (oxidase) 1)
- cdc45 (cell division cycle 45)
- slc25a1 (solute carrier family 25 member 1)
- mrpl40 (mitochondrial ribosomal protein L40)
- ess2 (ess-2 splicing factor homolog)
- crkl (v-crk avian sarcoma virus CT10 oncogene homolog-like)
- dvl1 (dishevelled segment polarity protein 1)
- tgfbr2 (transforming growth factor beta receptor 2)
- foxn1 (forkhead box N1)
- aldh1a2 (aldehyde dehydrogenase 1 family member A2)
- mapk1 (mitogen-activated protein kinase 1)
- fgf8 (fibroblast growth factor 8)
- LOC116408818 (parathyroid hormone 4-like)
- dicer1 (dicer 1, ribonuclease III)
- vegfa (vascular endothelial growth factor A)
- hoxa3 (homeobox A3)
- ednra (endothelin receptor type A)
- hira (histone cell cycle regulator)
- plxnd1 (plexin D1)
- trappc10 (trafficking protein particle complex subunit 10)
- txnrd2 (thioredoxin reductase 2)
- trmt2a (tRNA methyltransferase 2 homolog A)

Identifier: DOID:11199
Synonyms: idiopathic hypoparathyroidism
Parent terms: is a parathyroid gland disease
Child terms with annotated genes: hypoparathyroidism-retardation-dysmorphism syndrome (2); hypoparathyroidism-deafness-renal disease syndrome (1); autosomal dominant hypocalcemia 1 (1); familial isolated hypoparathyroidism (2); 22q11 Deletion Syndrome (38)
